# H1L.a

Organism: Caenorhabditis elegans
Source: WormBase anatomy annotations

post-embryonic cell of pedigree H1L.a

Genes expressed here (2):
- lon-3 (Cuticle collagen lon-3): WBPaper00005272
- mcm-4 (DNA replication licensing factor mcm-4): WBPaper00037904

Identifier: WBbt:0007146
Parent terms: is a post-embryonic cell
